Organism: Xenopus laevis
Source: Gene Ontology annotations
Aspect: cellular component
Evidence codes: IEA electronic annotation; ISS sequence or structural similarity

Genes annotated directly (3):
- eml4.S (echinoderm microtubule associated protein like 4 S homeolog): located in, ISS; IEA
- eml4.L (echinoderm microtubule associated protein like 4 L homeolog): located in, IEA
- eml3.L (echinoderm microtubule associated protein like 3 L homeolog): located in, IEA

Genes annotated directly: located in, ISS (5):
cul3.S, cul3.L, ska3.L, rtraf.L, tpr.S

Further genes annotated to more specific terms (6):
haus3l.L bccip.L sack1d.L tubg1.L katna1.S haus8.L

GO term: mitotic spindle
A spindle that forms as part of mitosis. Mitotic and meiotic spindles contain distinctive complements of proteins associated with microtubules.
Identifier: GO:0072686
Parent terms: is a spindle
Child terms with annotated genes: mitotic spindle pole (3); mitotic spindle microtubule (3)
